microRNA set: RNH1
Species: Homo sapiens
Database: miEAA, NPInter precursor

microRNAs (2):
hsa-mir-107, hsa-mir-6838
